Organism: Homo sapiens
Source: Rat Genome Database disease ontology annotations
Evidence codes: IAGP association of genotype and phenotype

Genes annotated directly (1):
- ATP11A (ATPase phospholipid transporting 11A): IAGP from OMIM

Disease: Autosomal Dominant Auditory Neuropathy 2
A disease characterized by postlingual onset of progressive bilateral sensorineural hearing loss in the second decade, leading to profound deafness in the fifth decade. Caused by heterozygous mutation in the ATP11A gene on chromosome 13q34.
Identifier: DOID:9004053
Synonyms: AUNA2
Parent terms: is a autosomal dominant nonsyndromic deafness; is a Auditory Neuropathy
